Organism: Schizosaccharomyces pombe
Source: PomBase single-locus phenotype annotations

Genes whose perturbation gives this phenotype (1):
- ase1 (antiparallel microtubule cross-linking factor Ase1): ase1delta (deletion, microscopy) PMID:31615768

Phenotype: normal protein localization to mitotic spindle midzone during prophase
A cell phenotype observed in the vegetative growth phase of the life cycle in which the localization of a protein to the mitotic spindle midzone during prophase is normal (i.e. indistinguishable from wild type). The mitotic spindle midzone is the area in the center of the mitotic spindle where the spindle microtubules from opposite poles overlap.
Identifier: FYPO:0007124
Synonyms: normal protein localisation to mitotic spindle midzone during prophase; normal protein localization to mitotic spindle midzone during prophase during vegetative growth; normal protein localization to spindle midzone during prophase during mitotic cell cycle
Parent terms: is a normal protein localization to mitotic spindle midzone
